Organism: Homo sapiens
Source: GenCC gene-disease validity submissions

Genes (1):
- ABCA1 (ATP binding cassette subfamily A member 1): definitive (autosomal dominant, Ambry Genetics); limited (autosomal dominant, Labcorp Genetics (formerly Invitae)) PMID:10533863 PMID:10760292; strong (autosomal dominant, PanelApp Australia) PMID:10431236

Disease: hypoalphalipoproteinemia, primary, 1
Identifier: MONDO:0011393
